Organism: Caenorhabditis elegans
Source: WormEnrichr library RNAi Phenotypes WormBase 2018
Set type: genes associated with a phenotype

Genes (9):
- lfe-2 (Inositol-trisphosphate 3-kinase homolog)
- gon-14 (HAT C-terminal dimerization domain-containing protein)
- osm-7 (uncharacterized protein)
- pop-1 (Protein pop-1)
- ghi-1 (Glycoprotein Hormone (FLR-2) Interacting protein)
- osm-11 (Notch ligand osm-11)
- ppk-1 (PIPK domain-containing protein)
- rho-1 (Ras-like GTP-binding protein rhoA)
- abtm-1 (ABC transmembrane type-1 domain-containing protein;Iron-sulfur clusters transporter ABCB7, mitochondrial)

Gene list: defecation cycle variant WBPhenotype:0000207
